small intestine smooth muscle contraction
Macaca mulatta, Gene Ontology annotations

A process in which force is generated within smooth muscle tissue, resulting in a change in muscle geometry in the intestine between the stomach and the large intestine.

Identifier: GO:1990770
Parent terms: is a smooth muscle contraction; part of intestine smooth muscle contraction
Aspect: biological process
Evidence codes: IEA electronic annotation

Genes annotated directly (1):
- SCN11A (sodium voltage-gated channel alpha subunit 11): involved in, IEA
